GO term: intermediate-density lipoprotein particle remodeling
Species: Homo sapiens
Database: Gene Ontology annotations
Description: The acquisition, loss or modification of a protein or lipid within an intermediate-density lipoprotein particle.
Identifier: GO:0034373
Synonyms: IDL remodeling; IDL remodelling; intermediate-density lipoprotein particle remodelling
Parent terms: is a triglyceride-rich lipoprotein particle remodeling
Aspect: biological process
Evidence codes: TAS traceable author statement

Genes annotated directly (1):
- LIPC (lipase C, hepatic type): involved in, TAS PMID:2839510
